Bacterial NH(3)-dependent NAD(+) synthetase (Bact nadE)
Therapeutic Target Database, literature-reported target

Gene: Bact nadE
Synonyms: efg; Nitrogen-regulatory protein; Nicotinamide adenine dinucleotide synthetase; NadE; NAD+ synthetase; NAD+ synthase; NAD(+)-synthetase; NAD synthetase; NAD synthase; Diphosphopyridine nucleotide synthetase
Class: Carbon-nitrogen ligase
Function: Catalyzes a keystep in NAD biosynthesis, transforming deamido-NAD into NAD by a two-step reaction.

Drugs by highest clinical status
Investigative: [3H]alphabeta-meATP (inhibitor); Diphosphate (inhibitor); Pyrophosphate 2- (inhibitor); Nicotinamide-Adenine-Dinucleotide (inhibitor)
